GO term: 9+2 motile cilium
Species: Caenorhabditis elegans
Database: Gene Ontology annotations
Description: A motile cilium where the axoneme has a ring of nine outer microtubule doublets plus two central microtubules (and is therefore called a 9+2 axoneme).
Identifier: GO:0097729
Synonyms: motile 9+2 cilium
Parent terms: is a motile cilium
Child terms with annotated genes: sperm flagellum (4)
Aspect: cellular component
Evidence codes: IBA biological aspect of ancestor

Genes annotated directly (2):
- che-3 (Cytoplasmic dynein 2 heavy chain 1): is active in, IBA
- dhc-3 (Dynein Heavy Chain): is active in, IBA

Further genes annotated to more specific terms (4):
T08G11.3, cfap-20, H03A11.2, dnj-13
